Relations of Homo sapiens IL21 in curated interaction databases, through Pathway Commons

IL21 interacts with ALDH1A1 (IntAct/BioGRID) [PMID 28514442]; ASPH (IntAct/BioGRID) [PMID 32296183]; DGKA (IntAct/BioGRID/HPRD) [PMID 8626603, 25241761]; FBXO25 (BioGRID) [PMID 23940030]; GRHL2 (IntAct) [PMID 33179750]; GRHL3 (IntAct) [PMID 33179750]; IL21R (HPRD) [PMID 11418623]; IL2RG (BioGRID) [PMID 11418623]; PARP2 (IntAct) [PMID 21812934]; S100P (BioGRID) [PMID 36233301]; ZNF281 (IntAct) [PMID 33179750].